Organism: Homo sapiens
Source: miEAA, NPInter mature

microRNAs (58):
hsa-miR-138-2-3p, hsa-miR-149-3p, hsa-miR-219a-1-3p, hsa-miR-2113, hsa-miR-302b-3p, hsa-miR-181c-3p, hsa-miR-466, hsa-miR-325, hsa-miR-181b-5p, hsa-miR-548t-5p, hsa-miR-1253, hsa-miR-515-3p, hsa-miR-1264, hsa-miR-154-3p, hsa-miR-34a-3p, hsa-miR-302c-3p, hsa-miR-520b-3p, hsa-miR-372-3p, hsa-miR-3150a-3p, hsa-miR-520c-3p, hsa-miR-520f-3p, hsa-miR-421, hsa-miR-520a-3p, hsa-miR-4316, hsa-miR-592,
hsa-miR-508-3p, hsa-miR-22-3p, hsa-miR-569, hsa-miR-302d-3p, hsa-miR-486-3p, hsa-miR-510-5p, hsa-miR-617, hsa-miR-3155a, hsa-miR-579-3p, hsa-miR-181d-5p, hsa-miR-657, hsa-miR-520d-3p, hsa-miR-181a-3p, hsa-miR-519e-3p, hsa-miR-491-3p, hsa-miR-628-3p, hsa-miR-212-5p, hsa-miR-484, hsa-miR-449b-3p, hsa-miR-2053, hsa-miR-3119, hsa-miR-373-3p, hsa-miR-449a, hsa-miR-339-3p, hsa-miR-761,
hsa-miR-3064-3p, hsa-miR-34c-5p, hsa-miR-132-3p, hsa-miR-4262, hsa-miR-302a-3p, hsa-miR-520e-3p, hsa-miR-1205, hsa-miR-214-3p

microRNA set: MBNL3
